GO term: cell-cell fusion
Species: Rattus norvegicus
Database: Gene Ontology annotations
Description: A cellular process in which two or more cells combine together, their plasma membrane fusing, producing a single cell. In some cases, nuclei fuse, producing a polyploid cell, while in other cases, nuclei remain separate, producing a syncytium.
Identifier: GO:0140253
Synonyms: cell cell fusion; plasma membrane fusion
Parent terms: is a cellular process
Child terms with annotated genes: syncytium formation by cell-cell fusion (41)
Aspect: biological process
Evidence codes: ISO sequence orthology

Genes annotated directly (1):
- Vash2 (vasohibin 2): acts upstream of or within, ISO

Further genes annotated to more specific terms (40):
- Adamts15 (ADAM metallopeptidase with thrombospondin type 1 motif, 15)
- Adamts5 (ADAM metallopeptidase with thrombospondin type 1 motif, 5)
- Adgrb3 (adhesion G protein-coupled receptor B3)
- Cacna1s (calcium voltage-gated channel subunit alpha1 S)
- Capn2 (calpain 2)
- Casp1 (caspase 1)
- Cast (calpastatin)
- Cav3 (caveolin 3)
- Ccng1 (cyclin G1)
- Cd109 (CD109 molecule)
- Cd44 (CD44 molecule)
- Cd81 (Cd81 molecule)
- Cd9 (CD9 molecule)
- Cdon (cell adhesion associated, oncogene regulated)
- Dcstamp (dendrocyte expressed seven transmembrane protein)
- Dock2 (dedicator of cytokinesis 2)
- Dock5 (dedicator of cytokinesis 5)
- Dyrk1b (dual specificity tyrosine phosphorylation regulated kinase 1B)
- Ervfrd-1 (endogenous retrovirus group FRD member 1, envelope)
- Fer1l5 (fer-1-like family member 5)
- Gsk3b (glycogen synthase kinase 3 beta)
- Igfn1 (immunoglobulin-like and fibronectin type III domain containing 1)
- Ins2 (insulin 2)
- Itgb1 (integrin subunit beta 1)
- Izumo1 (izumo sperm-oocyte fusion 1)
- Myh9 (myosin, heavy chain 9)
- Mymk (myomaker, myoblast fusion factor)
- Mymx (myomixer, myoblast fusion factor)
- Myod1 (myogenic differentiation 1)
- Neo1 (neogenin 1)
- Nphs1 (NPHS1 adhesion molecule, nephrin)
- Pitx2 (paired-like homeodomain 2)
- Plekho1 (pleckstrin homology domain containing O1)
- Ptgfrn (prostaglandin F2 receptor inhibitor)
- Sbno2 (strawberry notch homolog 2)
- Sh3pxd2a (SH3 and PX domains 2A)
- Synb (syncytin b)
- Tanc1 (tetratricopeptide repeat, ankyrin repeat and coiled-coil containing 1)
- Tcta (T-cell leukemia translocation altered)
- Wnt1 (Wnt family member 1)
